# Tumor of Rete Testis

Organism: Homo sapiens
Source: DisGeNET, curated associations
Class: Neoplastic Process

Associated genes (6):
- DMRT1 (doublesex and mab-3 related transcription factor 1): score 0.30; CTD; 1 papers
- ERCC1 (ERCC excision repair 1, endonuclease non-catalytic subunit): score 0.30; CTD; 1 papers
- ERCC4 (ERCC excision repair 4, endonuclease catalytic subunit): score 0.30; CTD; 1 papers
- KITLG (KIT ligand): score 0.30; CTD; 2 papers
- BAP1 (BRCA1 associated deubiquitinase 1): score 0.30; CTD; 1 papers
- ATF7IP (activating transcription factor 7 interacting protein): score 0.30; CTD; 1 papers

UMLS: C1720811
